# azathioprine CTD 00005457

Organism: Homo sapiens
Source: Enrichr library DSigDB
Set type: genes related to a drug: targets, kinase assay hits, perturbation signatures and literature links
Resource: http://tanlab.ucdenver.edu/DSigDB/DSigDBv1.0/

Genes (55):
- ABCB1 (ATP binding cassette subfamily B member 1)
- AHR (aryl hydrocarbon receptor)
- AKT1 (AKT serine/threonine kinase 1)
- ATAD5 (ATPase family AAA domain containing 5)
- BCL2L1 (BCL2 like 1)
- CYP1A2 (cytochrome P450 family 1 subfamily A member 2)
- CYP2C19 (cytochrome P450 family 2 subfamily C member 19)
- CYP2C9 (cytochrome P450 family 2 subfamily C member 9)
- CYP2D6 (cytochrome P450 family 2 subfamily D member 6 (gene/pseudogene))
- CYP3A4 (cytochrome P450 family 3 subfamily A member 4)
- DPP4 (dipeptidyl peptidase 4)
- FOS (Fos proto-oncogene, AP-1 transcription factor subunit)
- FOXO1 (forkhead box O1)
- GCLM (glutamate-cysteine ligase modifier subunit)
- GPX2 (glutathione peroxidase 2)
- GPX3 (glutathione peroxidase 3)
- GSS (glutathione synthetase)
- GSTA1 (glutathione S-transferase alpha 1)
- GSTA2 (glutathione S-transferase alpha 2)
- GSTM1 (glutathione S-transferase mu 1)
- HBB (hemoglobin subunit beta)
- HLA-DQA1 (major histocompatibility complex, class II, DQ alpha 1)
- HLA-DRB1 (major histocompatibility complex, class II, DR beta 1)
- IDH1 (isocitrate dehydrogenase (NADP(+)) 1)
- IGF1 (insulin like growth factor 1)
- IGF1R (insulin like growth factor 1 receptor)
- IL12A (interleukin 12A)
- IL12B (interleukin 12B)
- IL1A (interleukin 1 alpha)
- IL4 (interleukin 4)
- IL6 (interleukin 6)
- IMPDH1 (inosine monophosphate dehydrogenase 1)
- IMPDH2 (inosine monophosphate dehydrogenase 2)
- IRS1 (insulin receptor substrate 1)
- ITPA (inosine triphosphatase)
- JAK2 (Janus kinase 2)
- JUN (Jun proto-oncogene, AP-1 transcription factor subunit)
- MAP2K1 (mitogen-activated protein kinase kinase 1)
- MAPK1 (mitogen-activated protein kinase 1)
- MAPK3 (mitogen-activated protein kinase 3)
- MTOR (mechanistic target of rapamycin kinase)
- NFE2L2 (NFE2 like bZIP transcription factor 2)
- PTCH1 (patched 1)
- RAC1 (Rac family small GTPase 1)
- RPS6KB1 (ribosomal protein S6 kinase B1)
- SLC15A1 (solute carrier family 15 member 1)
- SOD2 (superoxide dismutase 2)
- STAT3 (signal transducer and activator of transcription 3)
- STK33 (serine/threonine kinase 33)
- TNF (tumor necrosis factor)
- TNFRSF10B (TNF receptor superfamily member 10b)
- TP53 (tumor protein p53)
- TPMT (thiopurine S-methyltransferase)
- TSC2 (TSC complex subunit 2)
- VAV1 (vav guanine nucleotide exchange factor 1)
